Gene set: Monoclonal Gammopathy of Undetermined Significance
Species: Homo sapiens
Database: Enrichr library DisGeNET
Set type: genes associated with a disease
Resource: https://www.disgenet.org

Genes (149):
- COLEC10 (collectin subfamily member 10)
- LTA (lymphotoxin alpha)
- CSF3R (colony stimulating factor 3 receptor)
- LRPPRC (leucine rich pentatricopeptide repeat containing)
- GRN (granulin precursor)
- CKS1B (CDC28 protein kinase regulatory subunit 1B)
- DAP (death associated protein)
- VEGFA (vascular endothelial growth factor A)
- RAD50 (RAD50 double strand break repair protein)
- CFH (complement factor H)
- STOML2 (stomatin like 2)
- HAS1 (hyaluronan synthase 1)
- GNE (glucosamine (UDP-N-acetyl)-2-epimerase/N-acetylmannosamine kinase)
- GLI1 (GLI family zinc finger 1)
- IL6ST (interleukin 6 cytokine family signal transducer)
- GPT (glutamic--pyruvic transaminase)
- EPO (erythropoietin)
- MYOM2 (myomesin 2)
- IL2RA (interleukin 2 receptor subunit alpha)
- GFOD3P (Gfo/Idh/MocA-like oxidoreductase domain containing 3, pseudogene)
- CTLA4 (cytotoxic T-lymphocyte associated protein 4)
- CLEC12A (C-type lectin domain family 12 member A)
- CCND1 (cyclin D1)
- CSNK1A1 (casein kinase 1 alpha 1)
- SMR3B (submaxillary gland androgen regulated protein 3B)
- RPA1 (replication protein A1)
- RCBTB2 (RCC1 and BTB domain containing protein 2)
- PKD2L1 (polycystin 2 like 1, transient receptor potential cation channel)
- CD38 (CD38 molecule)
- TNF (tumor necrosis factor)
- SSX2B (SSX family member 2B)
- TNFSF13B (TNF superfamily member 13b)
- NLRP2 (NLR family pyrin domain containing 2)
- CD47 (CD47 molecule)
- MIR744 (microRNA 744)
- MYD88 (MYD88 innate immune signal transduction adaptor)
- GSTK1 (glutathione S-transferase kappa 1)
- TNFRSF13B (TNF receptor superfamily member 13B)
- SOX2 (SRY-box transcription factor 2)
- NSD2 (nuclear receptor binding SET domain protein 2)
- IGHV3-69-1 (immunoglobulin heavy variable 3-69-1 (pseudogene))
- CDH1 (cadherin 1)
- CD34 (CD34 molecule)
- NRAS (NRAS proto-oncogene, GTPase)
- SLC3A2 (solute carrier family 3 member 2)
- POT1 (protection of telomeres 1)
- JAG2 (jagged canonical Notch ligand 2)
- PFDN5 (prefoldin subunit 5)
- SSX4 (SSX family member 4)
- KIT (KIT proto-oncogene, receptor tyrosine kinase)
- GSTP1 (glutathione S-transferase pi 1)
- LCK (LCK proto-oncogene, Src family tyrosine kinase)
- PLXNB2 (plexin B2)
- IGHV3OR16-7 (immunoglobulin heavy variable 3/OR16-7 (pseudogene))
- CCR7 (C-C motif chemokine receptor 7)
- SSX1 (SSX family member 1)
- FOXP2 (forkhead box P2)
- CXCR4 (C-X-C motif chemokine receptor 4)
- SFRP1 (secreted frizzled related protein 1)
- EPOR (erythropoietin receptor)
- CANX (calnexin)
- SSX2 (SSX family member 2)
- TRBV20OR9-2 (T cell receptor beta variable 20/OR9-2 (non-functional))
- PTCH1 (patched 1)
- OFD1 (OFD1 centriole and centriolar satellite protein)
- NEDD8 (NEDD8 ubiquitin like modifier)
- EGLN3 (egl-9 family hypoxia inducible factor 3)
- MET (MET proto-oncogene, receptor tyrosine kinase)
- AKT1 (AKT serine/threonine kinase 1)
- DKC1 (dyskerin pseudouridine synthase 1)
- AICDA (activation induced cytidine deaminase)
- RASSF1 (Ras association domain family member 1)
- SFRP5 (secreted frizzled related protein 5)
- IGL (immunoglobulin lambda locus)
- GNA12 (G protein subunit alpha 12)
- TP73 (tumor protein p73)
- SOCS1 (suppressor of cytokine signaling 1)
- IL1B (interleukin 1 beta)
- CDR3 (Cerebellar degeneration-related autoantigen-3)
- TNFSF11 (TNF superfamily member 11)
- PTP4A3 (protein tyrosine phosphatase 4A3)
- AURKA (aurora kinase A)
- TERF2 (telomeric repeat binding factor 2)
- EGLN1 (egl-9 family hypoxia inducible factor 1)
- IL6 (interleukin 6)
- SSX5 (SSX family member 5)
- MIR1246 (microRNA 1246)
- KRAS (KRas proto-oncogene, GTPase)
- MYC (MYC proto-oncogene, bHLH transcription factor)
- ITGAX (integrin subunit alpha X)
- FGF2 (fibroblast growth factor 2)
- FLT4 (fms related receptor tyrosine kinase 4)
- CD274 (CD274 molecule)
- HGF (hepatocyte growth factor)
- MIR129-2 (microRNA 129-2)
- CD19 (CD19 molecule)
- NES (nestin)
- DCC (DCC netrin 1 receptor)
- TBPL1 (TATA-box binding protein like 1)
- PNMA2 (PNMA family member 2)
- SEMA3A (semaphorin 3A)
- LOC102723407 (immunoglobulin heavy variable 4-38-2-like)
- BLNK (B cell linker)
- AKT2 (AKT serine/threonine kinase 2)
- KLRK1 (killer cell lectin like receptor K1)
- BNIP3 (BCL2 interacting protein 3)
- PTPRC (protein tyrosine phosphatase receptor type C)
- MLH1 (mutL homolog 1)
- ACP5 (acid phosphatase 5, tartrate resistant)
- TP53 (tumor protein p53)
- NCAM1 (neural cell adhesion molecule 1)
- IFNA2 (interferon alpha 2)
- TNKS (tankyrase)
- FUT4 (fucosyltransferase 4)
- CDKN2C (cyclin dependent kinase inhibitor 2C)
- TERF1 (telomeric repeat binding factor 1)
- IGH (immunoglobulin heavy locus)
- PTPN6 (protein tyrosine phosphatase non-receptor type 6)
- COX8A (cytochrome c oxidase subunit 8A)
- MRE11 (MRE11 double strand break repair nuclease)
- MPZ (myelin protein zero)
- TNFSF13 (TNF superfamily member 13)
- ISG20 (interferon stimulated exonuclease gene 20)
- CD27 (CD27 molecule)
- CDKN2B (cyclin dependent kinase inhibitor 2B)
- XPO1 (exportin 1)
- NBN (nibrin)
- NPC1 (NPC intracellular cholesterol transporter 1)
- DKK1 (dickkopf Wnt signaling pathway inhibitor 1)
- MIR34A (microRNA 34a)
- ADAMTS13 (ADAM metallopeptidase with thrombospondin type 1 motif 13)
- MIRLET7E (microRNA let-7e)
- SDC1 (syndecan 1)
- ANP32B (acidic nuclear phosphoprotein 32 family member B)
- FCGR3A (Fc gamma receptor IIIa)
- FOXP3 (forkhead box P3)
- RUNX2 (RUNX family transcription factor 2)
- KLRC4-KLRK1 (KLRC4-KLRK1 readthrough)
- CCL20 (C-C motif chemokine ligand 20)
- CDKN2A (cyclin dependent kinase inhibitor 2A)
- MIR203A (microRNA 203a)
- MMP2 (matrix metallopeptidase 2)
- CCND3 (cyclin D3)
- SLCO6A1 (solute carrier organic anion transporter family member 6A1)
- BCL2L1 (BCL2 like 1)
- FGFR3 (fibroblast growth factor receptor 3)
- TTR (transthyretin)
- KL (klotho)
- IL1A (interleukin 1 alpha)
